sulfotransferase activity (GO:0008146)
Homo sapiens, miEAA, GO Annotations indirect mature

microRNAs (445):
hsa-miR-1-3p, hsa-miR-100-5p, hsa-miR-106a-5p, hsa-miR-106b-5p, hsa-miR-1206, hsa-miR-122-5p, hsa-miR-1226-5p, hsa-miR-1228-5p, hsa-miR-1233-5p, hsa-miR-1234-3p, hsa-miR-1237-5p, hsa-miR-124-3p, hsa-miR-1251-3p, hsa-miR-1252-5p, hsa-miR-1253, hsa-miR-1262, hsa-miR-1265, hsa-miR-1267, hsa-miR-1272, hsa-miR-1273h-5p, hsa-miR-1277-5p, hsa-miR-1287-5p, hsa-miR-1292-5p, hsa-miR-1296-5p, hsa-miR-1304-5p,
hsa-miR-1307-3p, hsa-miR-130b-5p, hsa-miR-1323, hsa-miR-135b-3p, hsa-miR-143-3p, hsa-miR-143-5p, hsa-miR-144-5p, hsa-miR-147a, hsa-miR-149-3p, hsa-miR-149-5p, hsa-miR-150-5p, hsa-miR-154-5p, hsa-miR-16-2-3p, hsa-miR-17-5p, hsa-miR-181a-2-3p, hsa-miR-1827, hsa-miR-185-5p, hsa-miR-186-3p, hsa-miR-186-5p, hsa-miR-18a-3p, hsa-miR-190a-3p, hsa-miR-1910-3p, hsa-miR-192-5p, hsa-miR-193b-3p, hsa-miR-194-3p,
hsa-miR-195-3p, hsa-miR-1976, hsa-miR-199a-5p, hsa-miR-204-3p, hsa-miR-206, hsa-miR-20a-5p, hsa-miR-20b-5p, hsa-miR-211-3p, hsa-miR-215-5p, hsa-miR-218-5p, hsa-miR-2277-3p, hsa-miR-2355-5p, hsa-miR-24-3p, hsa-miR-2467-3p, hsa-miR-25-3p, hsa-miR-25-5p, hsa-miR-2681-3p, hsa-miR-26b-5p, hsa-miR-302a-3p, hsa-miR-302b-3p, hsa-miR-302c-3p, hsa-miR-302d-3p, hsa-miR-302e, hsa-miR-302f, hsa-miR-30a-3p,
hsa-miR-30b-3p, hsa-miR-30d-3p, hsa-miR-30e-3p, hsa-miR-3120-3p, hsa-miR-3121-5p, hsa-miR-3125, hsa-miR-3126-5p, hsa-miR-3134, hsa-miR-3135b, hsa-miR-3145-5p, hsa-miR-3159, hsa-miR-3160-3p, hsa-miR-3163, hsa-miR-3175, hsa-miR-3180, hsa-miR-3180-3p, hsa-miR-3182, hsa-miR-3184-5p, hsa-miR-3185, hsa-miR-3187-3p, hsa-miR-3190-3p, hsa-miR-3192-5p, hsa-miR-3194-3p, hsa-miR-3196, hsa-miR-32-5p,
hsa-miR-329-3p, hsa-miR-331-5p, hsa-miR-335-3p, hsa-miR-335-5p, hsa-miR-339-5p, hsa-miR-340-5p, hsa-miR-345-5p, hsa-miR-34a-5p, hsa-miR-34c-5p, hsa-miR-3611, hsa-miR-3612, hsa-miR-3616-5p, hsa-miR-3617-5p, hsa-miR-362-3p, hsa-miR-3622b-5p, hsa-miR-363-3p, hsa-miR-3652, hsa-miR-3658, hsa-miR-3662, hsa-miR-3668, hsa-miR-367-3p, hsa-miR-367-5p, hsa-miR-3674, hsa-miR-3682-5p, hsa-miR-3688-5p,
hsa-miR-3689a-3p, hsa-miR-3689b-3p, hsa-miR-3689c, hsa-miR-3689d, hsa-miR-369-3p, hsa-miR-371a-5p, hsa-miR-371b-5p, hsa-miR-372-3p, hsa-miR-372-5p, hsa-miR-373-3p, hsa-miR-373-5p, hsa-miR-374a-5p, hsa-miR-374b-5p, hsa-miR-377-5p, hsa-miR-382-3p, hsa-miR-3914, hsa-miR-3916, hsa-miR-3925-3p, hsa-miR-3941, hsa-miR-3944-5p, hsa-miR-3960, hsa-miR-3977, hsa-miR-3978, hsa-miR-410-3p, hsa-miR-411-5p,
hsa-miR-423-5p, hsa-miR-4257, hsa-miR-4266, hsa-miR-4270, hsa-miR-4276, hsa-miR-4283, hsa-miR-4289, hsa-miR-4290, hsa-miR-4300, hsa-miR-4302, hsa-miR-4306, hsa-miR-4313, hsa-miR-4318, hsa-miR-4325, hsa-miR-4423-5p, hsa-miR-4430, hsa-miR-4433b-5p, hsa-miR-4434, hsa-miR-4436a, hsa-miR-4438, hsa-miR-4441, hsa-miR-4467, hsa-miR-4471, hsa-miR-4476, hsa-miR-4487,
hsa-miR-4488, hsa-miR-4491, hsa-miR-4496, hsa-miR-449a, hsa-miR-449b-5p, hsa-miR-450b-3p, hsa-miR-4510, hsa-miR-4516, hsa-miR-4529-5p, hsa-miR-4531, hsa-miR-4534, hsa-miR-4537, hsa-miR-4539, hsa-miR-455-3p, hsa-miR-4633-3p, hsa-miR-4635, hsa-miR-4638-5p, hsa-miR-4642, hsa-miR-4643, hsa-miR-4644, hsa-miR-4646-3p, hsa-miR-4646-5p, hsa-miR-4657, hsa-miR-4659a-3p, hsa-miR-4659b-3p,
hsa-miR-4678, hsa-miR-4680-5p, hsa-miR-4688, hsa-miR-4690-3p, hsa-miR-4691-3p, hsa-miR-4693-5p, hsa-miR-4697-5p, hsa-miR-4701-3p, hsa-miR-4704-5p, hsa-miR-4713-3p, hsa-miR-4719, hsa-miR-4722-3p, hsa-miR-4724-5p, hsa-miR-4728-5p, hsa-miR-4731-5p, hsa-miR-4732-3p, hsa-miR-4735-5p, hsa-miR-4752, hsa-miR-4753-3p, hsa-miR-4757-5p, hsa-miR-4764-5p, hsa-miR-4766-5p, hsa-miR-4767, hsa-miR-4768-5p, hsa-miR-4772-3p,
hsa-miR-4781-5p, hsa-miR-4802-3p, hsa-miR-483-3p, hsa-miR-485-3p, hsa-miR-486-3p, hsa-miR-490-3p, hsa-miR-490-5p, hsa-miR-491-3p, hsa-miR-493-3p, hsa-miR-493-5p, hsa-miR-497-3p, hsa-miR-5000-3p, hsa-miR-5011-5p, hsa-miR-504-3p, hsa-miR-506-5p, hsa-miR-508-5p, hsa-miR-5089-5p, hsa-miR-512-3p, hsa-miR-513b-5p, hsa-miR-513c-5p, hsa-miR-514b-5p, hsa-miR-5189-3p, hsa-miR-5190, hsa-miR-5191, hsa-miR-5193,
hsa-miR-5196-3p, hsa-miR-519d-3p, hsa-miR-520a-3p, hsa-miR-520b-3p, hsa-miR-520c-3p, hsa-miR-520d-3p, hsa-miR-520e-3p, hsa-miR-520g-3p, hsa-miR-520h, hsa-miR-526b-3p, hsa-miR-539-3p, hsa-miR-539-5p, hsa-miR-541-3p, hsa-miR-548a-3p, hsa-miR-548ag, hsa-miR-548ai, hsa-miR-548ar-3p, hsa-miR-548as-3p, hsa-miR-548az-3p, hsa-miR-548ba, hsa-miR-548c-3p, hsa-miR-548e-3p, hsa-miR-548f-3p, hsa-miR-548o-3p, hsa-miR-548v,
hsa-miR-558, hsa-miR-5580-3p, hsa-miR-5582-3p, hsa-miR-5589-5p, hsa-miR-5591-5p, hsa-miR-5681b, hsa-miR-5683, hsa-miR-5685, hsa-miR-5691, hsa-miR-5692a, hsa-miR-5692b, hsa-miR-5692c, hsa-miR-5693, hsa-miR-5695, hsa-miR-5698, hsa-miR-570-3p, hsa-miR-570-5p, hsa-miR-5703, hsa-miR-573, hsa-miR-574-5p, hsa-miR-593-3p, hsa-miR-595, hsa-miR-603, hsa-miR-6075, hsa-miR-6077,
hsa-miR-6083, hsa-miR-6086, hsa-miR-6125, hsa-miR-6126, hsa-miR-6127, hsa-miR-6129, hsa-miR-613, hsa-miR-6130, hsa-miR-6133, hsa-miR-6134, hsa-miR-615-3p, hsa-miR-616-5p, hsa-miR-619-5p, hsa-miR-624-3p, hsa-miR-631, hsa-miR-637, hsa-miR-638, hsa-miR-641, hsa-miR-644a, hsa-miR-6499-3p, hsa-miR-650, hsa-miR-6500-5p, hsa-miR-6501-5p, hsa-miR-6504-3p, hsa-miR-6506-5p,
hsa-miR-6507-3p, hsa-miR-6509-3p, hsa-miR-6509-5p, hsa-miR-6510-5p, hsa-miR-6511a-5p, hsa-miR-6512-3p, hsa-miR-6513-3p, hsa-miR-6516-3p, hsa-miR-6516-5p, hsa-miR-652-3p, hsa-miR-653-3p, hsa-miR-654-5p, hsa-miR-658, hsa-miR-660-3p, hsa-miR-670-3p, hsa-miR-6715a-3p, hsa-miR-6720-5p, hsa-miR-6726-5p, hsa-miR-6727-3p, hsa-miR-6731-5p, hsa-miR-6734-5p, hsa-miR-6736-5p, hsa-miR-6743-5p, hsa-miR-6744-3p, hsa-miR-6747-3p,
hsa-miR-6754-5p, hsa-miR-6755-3p, hsa-miR-6756-5p, hsa-miR-6757-5p, hsa-miR-6761-5p, hsa-miR-6765-3p, hsa-miR-6766-5p, hsa-miR-6771-3p, hsa-miR-6777-3p, hsa-miR-6778-3p, hsa-miR-6778-5p, hsa-miR-6779-5p, hsa-miR-6780a-3p, hsa-miR-6780a-5p, hsa-miR-6783-5p, hsa-miR-6785-5p, hsa-miR-6787-3p, hsa-miR-6789-3p, hsa-miR-6799-5p, hsa-miR-6801-3p, hsa-miR-6805-3p, hsa-miR-6807-5p, hsa-miR-6809-3p, hsa-miR-6809-5p, hsa-miR-6810-3p,
hsa-miR-6816-5p, hsa-miR-6817-3p, hsa-miR-6818-3p, hsa-miR-6818-5p, hsa-miR-6824-5p, hsa-miR-6825-5p, hsa-miR-6832-3p, hsa-miR-6832-5p, hsa-miR-6833-3p, hsa-miR-6833-5p, hsa-miR-6834-5p, hsa-miR-6845-3p, hsa-miR-6846-5p, hsa-miR-6847-3p, hsa-miR-6848-5p, hsa-miR-6849-3p, hsa-miR-6851-5p, hsa-miR-6859-5p, hsa-miR-6861-5p, hsa-miR-6864-5p, hsa-miR-6867-5p, hsa-miR-6873-3p, hsa-miR-6875-3p, hsa-miR-6875-5p, hsa-miR-6876-5p,
hsa-miR-6878-3p, hsa-miR-6883-5p, hsa-miR-6885-3p, hsa-miR-6888-5p, hsa-miR-6895-3p, hsa-miR-7-5p, hsa-miR-7106-5p, hsa-miR-7107-5p, hsa-miR-7109-3p, hsa-miR-7110-3p, hsa-miR-7151-3p, hsa-miR-7154-3p, hsa-miR-7154-5p, hsa-miR-7156-3p, hsa-miR-744-3p, hsa-miR-758-3p, hsa-miR-766-3p, hsa-miR-769-3p, hsa-miR-7703, hsa-miR-7845-5p, hsa-miR-7847-3p, hsa-miR-7849-3p, hsa-miR-7851-3p, hsa-miR-7852-3p, hsa-miR-7856-5p,
hsa-miR-8059, hsa-miR-8060, hsa-miR-8070, hsa-miR-8072, hsa-miR-8082, hsa-miR-8083, hsa-miR-8085, hsa-miR-8485, hsa-miR-875-3p, hsa-miR-885-5p, hsa-miR-888-5p, hsa-miR-891a-3p, hsa-miR-892a, hsa-miR-920, hsa-miR-92a-3p, hsa-miR-92b-3p, hsa-miR-93-5p, hsa-miR-941, hsa-miR-96-3p, hsa-miR-98-5p
